Organism: Homo sapiens
Source: ChEA3 tissue library, upper GI
Content: genes co-expressed with the factor in samples of this tissue

Co-expressed genes (300):
RP11-228G3.1 RP11-187C18.3 AC003006.7 RPSAP49 HMGB2 SRMP2 SNRPEP5 ZNF732 PDE6C HSPE1P4 ZNF98 RP11-927P21.5 RP11-153M3.1 ARSK CKS2 CTD-2561J22.2 TMEM237 UBE2C RP1-95L4.4 RP11-481K16.2 CENPE UBB KIF18A TCEANC2 CENPF
RP13-580B18.1 RUMY4 MXD3 CDADC1 HMGB1 KIF2C PCLAF TRIM59 RPL35AP15 MAD2L1 ATG4C H4C3 PLIN2 CTD-2576F9.1 HJURP RP11-1099M24.8 SGO2 CSPG4P12 ADAM7 CENPC ESPNP SHCBP1 CDKN3 NOSTRIN CTD-3105H18.18
SMC4 C1orf146 H1-1 RP11-501C14.7 NUSAP1 PRR11 PTTG1 CDCA3 HNRNPA1 CORO7 XX-CR54.1 FTH1P5 RTKN2 DIAPH3 LYPLAL1 RP11-118H4.1 NLGN4X NDC80 DAOA KIF15 BARD1 PHETA2 SPC25 TTLL6 TOP2A
ZNF85 ZNF215 RP11-697H10.1 H4C15 RP11-831H9.11 GPRIN2 RPS29 CCDC28A-AS1 CCNA2 RP11-297B17.2 RP11-90P5.1 FBLN7 ELP4 POLR1F AC007365.4 GPBP1 TUBB1 RAD51AP1 RD3 RP11-555K12.1 ZNF597 RNASEL PMS2P2 PRSS40A FANCM
AASS CHEK1 AC006011.4 RP11-726G1.1 HSPA13 CDK1 SDF2 CGA DNAJC18 PSRC1 TMEM11 RPL31P1 C5orf34 TNFSF4 RP11-336N8.3 RP11-673C5.1 ZNF616 RPS4XP7 FAM110B CTD-2235C13.1 CKAP2 AC011043.1 ZNF788P TMEM121 AC068044.1
METTL2B CCNB2 CENPO C10orf71 NKD2 KRABD1 FAM9C CIT KNTC1 NDUFA5P11 FAM86LP RPSAP74 MTATP6P27 TRIM60P14 APOOP5 ZNF682 KRR1P1 BORCS7-ASMT UBE2T CEP85 INKA1 NKPD1 QPRT RPL12P13 BRINP2
NEK9 CCDC18 RPL10AP1 OVOS2P SLC30A8 EFCC1 RP11-654E17.2 RP11-163G10.4 RP11-759F5.1 CKS1B RP11-170M17.2 RP11-25I15.1 SLC47A2 RP11-166J5.1 C16orf54 PTTG3P RPL8P2 MPPED1 PRC1 APBA2 NPIPB11 LSM5 PCGF1 MTERF3 TMEM38B
CASKIN1 P4HA3 KIF20A TSHB MAGEB16 PTN TMEM42 RP1-296G17.3 RASL11B ERI1 GOSR1 DEPDC1 GTSE1 LRRC40 RP11-1109M24.7 AP000949.1 ART4 CUBNP2 STRADBP1 POTEE RP11-111F16.2 VN1R12P FAM90A18 FAM90A19 DOCK8-AS1
FAM90A3 FAM90A16 FAM90A9 C1orf167 FAM90A14 MEFV RPL23AP3 FAM90A5 RP11-481K9.4 GLIPR1L1 NCR1 C9orf85 LSM4 FAM90A15 TYMS RHEBP1 ACSS3 SLC35D4 RP11-613C6.4 RP3-468K18.5 CTB-85P21.1 POLR2H SNRNP48 CTC-554D6.1 EXOSC9
CLHC1 ZNF595 CERS5 INSM2 RP11-374M1.10 UNC13C HMGN1 RP11-751K21.1 CCDC77 HNRNPA1P2 ZNF17 RPS24P7 TTC33 POMK PRKD1 MMS22L GPC3 SRSF3 CICP9 RPL23AP97 HSP90AA6P RARB DRC8 KIAA1549L EFNA4
H2BC15 FANCD2OS CENPU USPL1 SELENOK STC1 SELENOV PSPC1 AAMDC HNRNPDL HSPE1P10 RPL32 FTH1P1 HMGB3 NDUFA3P3 AMN1 SMIM7 MIS18BP1 CLMB STRIP2 ARL6IP1 RPL31P52 LMO4 SPATA7 FIRRM
RPL6P8 USE1 CCR6 ZNF20 XPNPEP3 OOEP SAFB2 AC069154.4 SMUG1 MTRFR TBC1D29P LSM3 RPS26P54 IGHMBP2 BOD1 RPL5P3 FUT2BP RP11-356M20.2 TMPO DNAJC1 DEK RPL18AP16 ZSCAN5A FANCB WI2-89927D4.1

Transcription factor: ZNF492 (zinc finger protein 492)
